Relations of Homo sapiens RBM38 in curated interaction databases, through Pathway Commons

RBM38 interacts with ARHGEF6 (BioGRID) [PMID 33961781]; CLASRP (IntAct/BioGRID) [PMID 28514442]; DDX39A (BioGRID) [PMID 32393512]; ECD (BioGRID) [PMID 33961781]; ESR2 (BioGRID) [PMID 29509190]; HIF1A (BioGRID) [PMID 25622105]; HNRNPH1 (IntAct/BioGRID) [PMID 32296183]; MDM2 (BioGRID) [PMID 22710720]; PICALM (BioGRID) [PMID 33961781]; PTCD3 (IntAct/BioGRID) [PMID 28514442]; RAF1 (BioGRID) [PMID 35271311]; RBFOX2 (IntAct/BioGRID) [PMID 26186194, 28514442, 33961781]; RBM24 (IntAct/BioGRID) [PMID 26186194, 28514442, 33961781, 35271311]; RCHY1 (BioGRID) [PMID 21988832]; TMEM18 (BioGRID) [PMID 33961781]; TMEM184A (IntAct/BioGRID) [PMID 28514442]; TNIP2 (BioGRID) [PMID 27609421]; TOP3B (BioGRID) [PMID 35748872]; TRIM68 (BioGRID) [PMID 33961781]; UBQLN2 (BioGRID) [PMID 33277362]; ZC3H10 (IntAct/BioGRID) [PMID 32296183]; ZCCHC9 (BioGRID) [PMID 33961781].